Organism: Homo sapiens
Source: MSigDB 2026.2.Hs, GO biological process

Members (12):
MED1, CYP17A1, SRD5A1, SRD5A3, WNT4, HSD17B3, HSD17B6, HSD3B1, SRD5A2, HSD3B2, HSD17B12, HSD17B2

Set: GOBP_ANDROGEN_BIOSYNTHETIC_PROCESS
androgen biosynthetic process
Exact source: GO:0006702
